Organism: Drosophila melanogaster
Source: Alliance of Genome Resources disease annotations
Evidence codes: IEA electronic annotation

Associated genes (1):
- Traf-like (TNF-receptor-associated factor-like): implicated via orthology, IEA based on TRAF3 (Hsa)

Disease: immunodeficiency 132B
A primary immunodeficiency disease that is characterized by recurrent upper and lower respiratory infections caused by various pathogens beginning in childhood, B-cell lymphoid hyperplasia, and dysregulation of T-cell subsets and function and that has material basis in heterozygous loss-of-function mutation in the TRAF3 gene on chromosome 14q32.
Identifier: DOID:0061097
Synonyms: IMD132B
Parent terms: is a autosomal dominant disease; is a primary immunodeficiency disease
